Organism: Homo sapiens
Source: Harmonizome dataset DepMap CRISPR Gene Dependency
Set type: cell line
Association: gene-cell line associations by sensitivity of cell line to gene knockdown
Measurement: relative cell proliferation

Genes (463):
MUC16, PRMT2IP, RGL3, HOOK2, LRRN4CL, KDM4B, PRDM8, PCDHGC4, SMCP, PPT2, DAAM1, ODAD3, FYTTD1, PRKCH, PHF3, FAM78B, RELL2, ZNF408, GJB5, STX10, BBS1, NPAS2, ZNF688, SLFN11, GPR152,
E2F4, CABP1, ARFGEF3, RGS9BP, SEC16B, IL17B, TESC, PCDHA13, DNAJC4, PHRF1, NPC2, GCHFR, CFAP77, PDF, DUOXA2, RTN4, SLC7A14, MS4A2, SSX3, C1orf185, HMCN1, DRC9, OAS1, PLP1, ANGPTL6,
RAB3IL1, CLCF1, ATG12, TNK1, TMEM255A, ATG3, KLF10, P2RY6, ZNF763, AXIN1, CABP4, DZANK1, GNB4, TBX10, GSTP1, DPH5, CD248, RABGAP1L, GOLGA7, TAL1, CGRRF1, GRK2, ADIRF, FCGRT, GAL,
NOTUM, CCDC88B, OSBPL9, VEGFB, CEP295, WNT10B, EMILIN2, RWDD2B, RHOD, CATSPERQ, CD200, APOL5, ZNF589, ZIC1, PYGM, PHF20, NRAS, PLPPR2, CHRNA2, STYXL2, TMEM54, VPS35L, NAALADL1, HMGN4, ACCS,
KATNA1, FLOT2, BAHD1, LHFPL1, SEPTIN2, TPCN2, SCD5, TMIGD1, IDI2, FRMD8, RXRA, TSNAXIP1, COMMD6, IL18BP, CHAC1, OR7G1, CLPSL2, ZBTB3, RAI1, CLK3, HTR1A, MTERF2, OLFM2, KCNB2, RNASEH1,
GCK, PLAUR, MOSMO, ARMH4, EFEMP1, FBXO22, GSAP, CELF3, RARA, TUBA4A, TTLL5, KCNJ3, ANKRD33B, NACC1, RCE1, TRERF1, ADAMTS14, SYT16, TREML4, FLOT1, GALNT5, CYSRT1, CKM, CPNE2, HMGXB3,
TNS4, SLC29A2, CST6, EPHB2, CNNM1, DUSP12, USP3, SPATA45, TMEM179B, COMMD3, TNC, CARNS1, TRAPPC10, AURKC, CCDC22, THAP6, MXD3, ABHD12B, GRHL2, PCDHGC3, TLCD2, CDK2AP2, ZIC5, LBHD1, ACAN,
CRYGS, STIM1, ZNF622, BARHL2, CACNA1S, FERMT1, SIX5, DNAJC13, RBBP9, FBXL14, SGO2, HSPA13, PNPLA5, MARVELD3, MPHOSPH8, TRPM4, ZSCAN29, METRNL, CD1A, KIF22, LCMT2, PARN, ALOX12B, HTR3C, MRPS18C,
ZNF653, COQ6, ACSS2, DPPA5, CISH, CCDC51, TMEM200B, ORAI3, H3C3, CAPN1, MTF1, SLC61A1, COMMD8, ZNF575, TBC1D21, SPAG4, ZDHHC16, H4C4, CDC50B, BHLHA15, NT5DC1, PACS1, HASPIN, BATF2, BIK,
PLEKHG2, SUN3, USP15, TNNC1, STK32C, ENKD1, MAGI2, HR, OR1E1, EPC2, PKLR, ANKRD16, H3C11, GPRC6A, GNG10, VWC2L, C16orf95, SYCE2, ZNF69, CD300LG, VPS26C, GNL1, PIGM, CFP, RAB34,
CDH13, SRPX2, RCSD1, TIMM17A, DNTTIP1, UBAP2, CHRNB2, CLCN1, NCOR1, ACADS, AQP5, RASGRP2, DOP1B, TGIF1, MAN2B1, NUDT22, CD247, B3GAT2, NUDT8, FAM131A, DPYD, PITPNM2, SNX7, GSTM5, OXSM,
C12orf43, OR51A2, WIPF2, LAMB2, PCDHGA4, PSD4, TNN, AJM1, SCNN1B, IGFALS, ST3GAL3, NLGN1, TMC2, CENPF, TRPT1, KRT27, USP13, KIFBP, TLCD1, SLC25A1, OR2V1, IGSF8, CHD5, FAM229B, METTL24,
SNRK, RAF1, MYEOV, B3GNT9, PITRM1, ZNF648, MFAP5, LIN54, TEAD3, HOXC9, SRSF12, RTBDN, ALDH1L1, GTSE1, TRAPPC9, GSG1L, DDX4, MAP1LC3B2, C1orf216, VTN, OR7D2, ITGB6, PLEK2, GALNT15, LRRC1,
ADGRL3, DNAJC24, ERP27, MIIP, CAMSAP1, TMEM255B, GTF2I, DNAL4, PTDSS1, LIPF, SREBF1, TCF15, SLC25A27, BIRC2, SNAI2, SP2, PRG4, NUTM2F, FCGR2B, TSLIG3B, CEP97, MUS81, CRYBA1, FLII, BAZ1A,
FLYWCH1, NUDCD2, TSSK3, PGF, STRC, RIBC1, TFAP4, PRDX2, PRSS27, GNB5, ZC3HC1, OR7D4, MYRF, FTL, CFAP95, CLTA, PEAK1, DMRTC2, CEPT1, SLIT3, HSPA14, FA2H, LCT, REPIN1, CXXC1,
SOX2, MYBPHL, LIN9, TNR, CASQ2, ACR, FIS1, CAPN6, KRTAP19-1, LIMK1, CEP170B, GARNL3, PARL, DISP2, SYAP1, DYNLT2B, BLM, CIDEB, LSP1, CMIP, RAPGEF1, ASF1A, UCHL3, AK3, AMOTL1,
RABAC1, NCKAP5L, ADAMTS13, SRSF9, ANGEL2, TRNAU1AP, CPE, CCDC97, RHOXF2, TRIR, WRAP73, CCER2, ARSL, KRTAP3-2, ROR2, ZNF541, CHRNE, PIGC, APBB3, AP3B2, GLP2R, TSPAN16, RSPRY1, ANKRD49, PLPPR3,
B3GAT3, KRTAP4-5, FAM53C, MCRIP2, SMIM12, ADAMTS4, OPN5, GPHA2, TCEANC2, DMPK, EVPL, DLX3, FBXL13, POLD4, OAF, TRABD2A, POLG, USB1, ILK, SLC25A26, MAPK1, ACYP2, ELAVL3, EPN2, VAV2,
MID1, PPP1R37, ARHGEF7, MRPS9, KLF1, RBFA, PROCA1, PXN, SEPTIN11, ACACA, ZNF33A, ATAT1, RABIF

Set: BFTC905
Bladder Urothelial Carcinoma cell line (Cancer Dependency Map)
Link: https://depmap.org/portal/cell_line/ACH-000802
